# glyoxylate cycle

Organism: Danio rerio
Source: Gene Ontology annotations
Aspect: biological process
Evidence codes: IDA direct assay

A modification of the TCA cycle occurring in some plants and microorganisms, in which isocitrate is cleaved to glyoxylate and succinate. Glyoxylate can then react with acetyl-CoA to form malate.

Genes annotated directly (1):
- ugl (ureidoglycolate lyase): involved in, IDA PMID:37043529

Identifier: GO:0006097
Synonyms: glyoxylate bypass
Parent terms: is a carbohydrate metabolic process; is a glyoxylate metabolic process
